2-hydroxy-ATP hydrolase activity
Danio rerio, Gene Ontology annotations

Catalysis of the reaction: 2-hydroxy-ATP + H2O = 2-hydroxy-AMP + H+ + diphosphate.

Identifier: GO:0106377
Parent terms: is a nucleoside triphosphate diphosphatase activity
Aspect: molecular function
Evidence codes: ISS sequence or structural similarity

Genes annotated directly (1):
- nudt1 (nudix (nucleoside diphosphate linked moiety X)-type motif 1): enables, ISS
